Kinome_619
Homo sapiens, DSigDB

Evidence: kinase inhibitor profiling, Roche panel

Targets (1):
- AURKB (aurora kinase B): Ki 10.0 nM
